Disease: hearing loss, autosomal dominant 74
Species: Homo sapiens
Database: GenCC gene-disease validity submissions
Identifier: MONDO:0029137

Genes (1):
- PDE1C (phosphodiesterase 1C): limited (autosomal dominant, Ambry Genetics); limited (unknown, Labcorp Genetics (formerly Invitae)) PMID:29860631 PMID:34556655
